Compound: WAY-307254
Species: Homo sapiens
Database: Probes & Drugs

Targets (5):
- LMNA (lamin A/C): biochemical pActivity 4.7
- NPC1 (NPC intracellular cholesterol transporter 1): biochemical pActivity 5.55
- RAB9A (RAB9A, member RAS oncogene family): biochemical pActivity 5.35
- SMN1 (survival of motor neuron 1, telomeric): biochemical pActivity 4.55
- TSHR (thyroid stimulating hormone receptor): biochemical pActivity 6.5
